# membrane

Organism: Pseudomonas aeruginosa PAO1
Source: Gene Ontology annotations
Aspect: cellular component
Further genes annotated only to more specific terms: 502
Evidence codes: IBA biological aspect of ancestor; IDA direct assay; IEA electronic annotation; ISS sequence or structural similarity; NAS non-traceable author statement

A lipid bilayer along with all the proteins and protein complexes embedded in it and attached to it.

Genes annotated directly (10):
- pilV (type 4 fimbrial biogenesis protein PilV): located in, IDA PMID:7565109
- pilY1 (type 4 fimbrial biogenesis protein PilY1): located in, ISS; IEA
- wzx (O-antigen translocase): located in, IDA PMID:9922263
- pagL (lipid A 3-O-deacylase): located in, IDA PMID:16632613
- wzy (B-band O-antigen polymerase): located in, IDA PMID:20824106
- PA0655 (2-nonaprenyl-3-methyl-6-methoxy-1,4-benzoquinol hydroxylase): located in, NAS PMID:11435415
- wbpJ (glycosyl transferase WbpJ): located in, ISS PMID:8939432
- fpvA (ferripyoverdine receptor): located in, IDA PMID:15733922
- PA0938 (hypothetical protein): located in, IDA PMID:23955007; IEA
- ampR (transcriptional regulator AmpR): located in, NAS PMID:25182487; IEA

Genes annotated directly: is active in, IBA | located in, IEA (57):
ampG czcC exaA ftsX gcd lysP mucK narG narH nuoG opmD opmQ oprJ oprM oprN PA0011 PA0239 PA0539 PA0789 PA1005 PA1131 PA1238 PA1262 PA1316 PA1361
PA1411 PA1496 PA1549 PA2435 PA2525 PA2576 PA2628 PA2837 PA3222 PA3242 PA3474 PA3521 PA3532 PA3690 PA3894 PA3920 PA3934 PA4096 PA4144 PA4187 PA4218 PA4430 PA4467 PA4592 PA4654
PA4804 PA4834 PA4981 PA5097 PA5158 PA5294 PA5444

Genes annotated directly: is active in, IBA (42):
- betA (choline dehydrogenase)
- cls (cardiolipin synthetase)
- desB (acyl-CoA desaturase)
- dnaK (molecular chaperone DnaK)
- glnA (glutamine synthetase)
- hscA (chaperone protein HscA)
- napA (nitrate reductase catalytic subunit)
- oprG (outer membrane protein OprG)
- PA0277 (hypothetical protein)
- PA0308 (hypothetical protein)
- PA0366 (coniferyl aldehyde dehydrogenase)
- PA0658 (short-chain dehydrogenase)
- PA1239 (hypothetical protein)
- PA1282 (major facilitator superfamily transporter)
- PA1291 (hypothetical protein)
- PA1621 (hydrolase)
- PA1689 (hypothetical protein)
- PA1779 (assimilatory nitrate reductase)
- PA2055 (major facilitator superfamily transporter)
- PA2124 (dehydrogenase)
- PA2155 (cardiolipin synthase 2)
- PA2338 (maltose/mannitol ABC transporter substrate-binding protein)
- PA2540 (hypothetical protein)
- PA2714 (molybdopterin oxidoreductase)
- PA2794
- PA3157 (acetyltransferase)
- PA3190 (sugar ABC transporter substrate-binding protein)
- PA3301 (hypothetical protein)
- PA3330 (short-chain dehydrogenase)
- PA3534 (oxidoreductase)
- PA3718 (major facilitator superfamily transporter)
- PA3957 (short-chain dehydrogenase)
- PA4233 (major facilitator superfamily transporter)
- PA4338 (acyltransferase)
- PA4339 (phospholipase)
- PA4632 (hypothetical protein)
- PA5047 (hypothetical protein)
- PA5181 (oxidoreductase)
- PA5238 (O-antigen acetylase)
- PA5458 (acyltransferase)
- ppk (polyphosphate kinase)
- wrbA (NAD(P)H dehydrogenase)

Genes annotated directly: located in, IEA (702):
aer, aer2, algZ, ambA, amgS, amtB, aotM, aotQ, aprD, aprE, aqpZ, arcD, arnE, arnF, arnT, aroP1, aroP2, arsB, aruS, bacA, bdlA, betT1, bfmS, braB, braD,
braE, braZ, cbrA, ccmB, ccmC, ccmF, ccmH, ccoN1, ccoN2, cdsA, chpE, cioB, citA, cmaX, cmpX, cobD, codB, coIII, copS, corA, coxA, coxB, creC, cttP, cupA3,
cupB3, cupC3, cyoA, cyoB, cyoC, cyoD, cyoE2, cysA, cysT, cysW, czcA, czcB, dctA, desA, dgkA, dipZ, dsbB1, dsbB2, eraS, exbB1, exbB2, fadD1, fadD2, fdnH, fdnI,
fepD, fepG, fgtA, flhA, flhB, fliJ, fliN, fliO, fliP, fliQ, fliR, fppA, fruA, ftsH, ftsL, ftsW, gabP, gacS, glpF, glpT, gltP, gltS, gpuP, hasD, hasE,
hflC, hflK, hisM, hisQ, hitB, kdpB, kdpC, kdpD, kefB, kup, lepB, lipH, lnt, lptF, lspA, mexA, mexB, mexC, mexD, mexE, mexF, mexG, mexH, mexI, mgtA,
mgtE, mltD, modB, modC, motB, motC, motD, mraY, mreD, msbA, mscL, napC, narK1, narK2, narX, nasA, ndvB, nhaB, nhaP, norB, nosR, nosZ, nqrB, nqrC, nqrD,
nqrE, nqrF, nuoH, nuoI, opdB, opdC, opdH, opdK, opdO, opdP, opdT, opr86, oprB, oprD, oprE, oprF, oprL, PA0029, PA0072, PA0078, PA0093, PA0103, PA0110, PA0112, PA0113,
PA0119, PA0137, PA0138, PA0156, PA0157, PA0158, PA0166, PA0172, PA0185, PA0188, PA0189, PA0204, PA0205, PA0215, PA0220, PA0240, PA0246, PA0278, PA0313, PA0322, PA0324, PA0325, PA0326, PA0334, PA0340,
PA0352, PA0378, PA0379, PA0392, PA0397, PA0398, PA0422, PA0443, PA0450, PA0451, PA0452, PA0458, PA0476, PA0485, PA0521, PA0522, PA0537, PA0540, PA0545, PA0563, PA0567, PA0600, PA0603, PA0605, PA0606,
PA0659, PA0682, PA0695, PA0702, PA0703, PA0751, PA0757, PA0786, PA0790, PA0809, PA0825, PA0833, PA0847, PA0850, PA0860, PA0886, PA0918, PA0930, PA1025, PA1041, PA1044, PA1048, PA1051, PA1054, PA1056,
PA1057, PA1058, PA1060, PA1113, PA1144, PA1147, PA1158, PA1164, PA1170, PA1190, PA1194, PA1212, PA1231, PA1236, PA1251, PA1257, PA1258, PA1265, PA1271, PA1297, PA1303, PA1331, PA1340, PA1341, PA1360,
PA1382, PA1386, PA1408, PA1418, PA1419, PA1429, PA1433, PA1435, PA1436, PA1438, PA1473, PA1478, PA1485, PA1491, PA1497, PA1507, PA1519, PA1540, PA1541, PA1551, PA1569, PA1600, PA1608, PA1611, PA1620,
PA1626, PA1646, PA1647, PA1650, PA1651, PA1692, PA1735, PA1762, PA1791, PA1808, PA1809, PA1819, PA1824, PA1856, PA1873, PA1876, PA1877, PA1882, PA1897, PA1908, PA1924, PA1930, PA1953, PA1958, PA1972,
PA1974, PA1977, PA2004, PA2006, PA2018, PA2019, PA2041, PA2042, PA2059, PA2060, PA2073, PA2079, PA2101, PA2114, PA2135, PA2148, PA2178, PA2202, PA2203, PA2204, PA2210, PA2213, PA2214, PA2252, PA2262,
PA2266, PA2291, PA2295, PA2307, PA2322, PA2327, PA2339, PA2340, PA2349, PA2351, PA2409, PA2420, PA2437, PA2438, PA2439, PA2472, PA2478, PA2480, PA2524, PA2526, PA2527, PA2528, PA2533, PA2541, PA2548,
PA2549, PA2558, PA2561, PA2563, PA2573, PA2594, PA2595, PA2596, PA2599, PA2604, PA2633, PA2651, PA2652, PA2653, PA2654, PA2656, PA2673, PA2678, PA2710, PA2712, PA2760, PA2775, PA2777, PA2788, PA2800,
PA2811, PA2824, PA2835, PA2847, PA2858, PA2867, PA2900, PA2913, PA2914, PA2916, PA2920, PA2929, PA2936, PA2938, PA2983, PA2984, PA2986, PA2987, PA2988, PA3038, PA3039, PA3065, PA3079, PA3086, PA3109,
PA3137, PA3188, PA3189, PA3191, PA3201, PA3206, PA3228, PA3233, PA3234, PA3238, PA3239, PA3252, PA3253, PA3264, PA3265, PA3271, PA3275, PA3304, PA3310, PA3315, PA3316, PA3358, PA3359, PA3362, PA3400,
PA3401, PA3403, PA3431, PA3432, PA3443, PA3445, PA3448, PA3449, PA3457, PA3467, PA3468, PA3489, PA3491, PA3492, PA3493, PA3494, PA3512, PA3522, PA3523, PA3526, PA3538, PA3573, PA3575, PA3588, PA3597,
PA3605, PA3641, PA3649, PA3660, PA3665, PA3676, PA3677, PA3709, PA3739, PA3748, PA3749, PA3761, PA3764, PA3775, PA3781, PA3819, PA3827, PA3828, PA3837, PA3839, PA3888, PA3890, PA3891, PA3892, PA3897,
PA3931, PA3933, PA3936, PA3963, PA3983, PA4013, PA4014, PA4023, PA4036, PA4065, PA4072, PA4099, PA4126, PA4131, PA4133, PA4136, PA4137, PA4143, PA4154, PA4179, PA4193, PA4194, PA4222, PA4223, PA4287,
PA4290, PA4292, PA4318, PA4334, PA4343, PA4351, PA4358, PA4365, PA4368, PA4369, PA4374, PA4375, PA4380, PA4383, PA4387, PA4394, PA4398, PA4429, PA4431, PA4503, PA4504, PA4507, PA4517, PA4520, PA4532,
PA4582, PA4593, PA4606, PA4610, PA4619, PA4629, PA4633, PA4635, PA4652, PA4707, PA4717, PA4719, PA4757, PA4779, PA4783, PA4818, PA4820, PA4821, PA4822, PA4833, PA4844, PA4849, PA4857, PA4859, PA4860,
PA4883, PA4886, PA4900, PA4903, PA4911, PA4912, PA4915, PA4925, PA4990, PA5021, PA5022, PA5024, PA5030, PA5072, PA5075, PA5076, PA5094, PA5095, PA5099, PA5121, PA5154, PA5155, PA5160, PA5169, PA5205,
PA5207, PA5216, PA5230, PA5231, PA5248, PA5249, PA5250, PA5251, PA5257, PA5282, PA5291, PA5327, PA5333, PA5341, PA5362, PA5377, PA5383, PA5424, PA5466, PA5468, PA5469, PA5473, PA5484, PA5486, PA5504,
PA5505, PA5510, PA5518, PA5529, PA5530, PA5568, parS, pbpA, pcaK, pcaT, pcrD, pcs, pctA, pctB, pctC, pfeS, pgsA, phnC2, phnE, phoQ, phoR, pilC, pilD, pilJ, plpD,
pmrB, pntB, potB, potC, pscR, pscT, pscU, pslA, pslJ, pssA, pstA, pstB, pstC, putP, pvdE, pvdR, pvdT, pyoS5, pyrD, rbsC, rodA, roxS, sdhC, sdhD, secA,
secE, secG, secY, spuG, spuH, tatA, tatB, tatC, tolA, tolQ, tolR, tpbB, trkH, tsi5, ubiA, uraA, waaA, wbpA, wbpL, wspA, wzm, wzt, wzz, xcpS, xcpX,
yfiB, zipA

Identifier: GO:0016020
Parent terms: is a cellular anatomical structure
Child terms with annotated genes: plasma membrane (995); outer membrane (128); extrinsic component of membrane (4); organelle membrane (1); side of membrane (19); membrane protein complex (185)
